Organism: Homo sapiens
Source: DisGeNET, all sources
Class: Disease or Syndrome

Score 0.3 or more (10):
ADORA1, BAD, C3, CASP9, ILK, SOD1, SOD2, HTRA2, CYCS, NDRG2

Disease: Carotid Circulation Transient Ischemic Attack
UMLS: C0751019
